NSC-36398
Homo sapiens, DGIdb

Targets (6):
- FEN1 (flap structure-specific endonuclease 1): DTC
- POLK (DNA polymerase kappa): DTC
- POLI (DNA polymerase iota): DTC
- NSD2 (nuclear receptor binding SET domain protein 2): DTC
- WRN (WRN RecQ like helicase): DTC
- POLH (DNA polymerase eta): DTC
